negative regulation of axonogenesis
Homo sapiens, Harmonizome dataset GO Biological Process Annotations 2023

Any process that stops, prevents, or reduces the frequency, rate or extent of axonogenesis. (Gene Ontology, GO_0050771)

Link: http://amigo.geneontology.org/amigo/term/GO_0050771
Set type: biological process
Association: gene-biological process associations from curated gene annotations
Measurement: association by literature curation

Genes (23):
CDKL3 DCC DIP2B EFNB3 FGF13 GDI1 KIAA0319 LRP4 MAG MAP2 MCF2 MT3 PTEN PTPRS RNF6 RTN4 RTN4R RUFY3 SEMA3G THY1 TRIM46 ULK1 ULK2
